# GO0042176 regulation of protein catabolic process

Organism: Homo sapiens
Source: miEAA, miRWalk GO mature

microRNAs (68):
hsa-miR-361-5p hsa-miR-608 hsa-miR-324-5p hsa-miR-590-3p hsa-miR-192-5p hsa-miR-145-5p hsa-miR-92a-3p hsa-miR-331-3p hsa-miR-1180-3p hsa-miR-324-3p hsa-miR-186-5p hsa-miR-615-3p hsa-miR-423-3p hsa-miR-185-5p hsa-let-7b-5p hsa-miR-193b-3p hsa-miR-296-5p hsa-miR-224-5p hsa-miR-29a-3p hsa-miR-484 hsa-miR-142-3p hsa-miR-106b-5p hsa-miR-155-5p hsa-miR-504-5p hsa-miR-605-5p
hsa-miR-1236-3p hsa-miR-195-5p hsa-miR-29c-3p hsa-miR-378a-5p hsa-miR-335-5p hsa-miR-93-5p hsa-miR-760 hsa-miR-18b-5p hsa-miR-340-3p hsa-miR-1-3p hsa-miR-375-3p hsa-miR-30a-5p hsa-miR-149-5p hsa-miR-20a-5p hsa-miR-92b-3p hsa-miR-32-5p hsa-miR-25-3p hsa-miR-3929 hsa-miR-137-3p hsa-miR-16-5p hsa-miR-346 hsa-miR-103a-3p hsa-let-7e-5p hsa-miR-216a-5p hsa-miR-24-3p
hsa-miR-197-3p hsa-miR-143-3p hsa-miR-877-3p hsa-miR-93-3p hsa-miR-29b-3p hsa-miR-423-5p hsa-miR-125a-5p hsa-miR-494-3p hsa-miR-146a-5p hsa-miR-200a-3p hsa-miR-125b-5p hsa-miR-17-3p hsa-miR-330-3p hsa-miR-769-5p hsa-miR-26b-5p hsa-miR-130b-3p hsa-miR-1296-5p hsa-miR-23b-3p
